Disease: chondroma
Species: Xenopus tropicalis
Database: Alliance of Genome Resources disease annotations
Description: A cell type benign neoplasm that is a cartilaginous tumor encapsulated with a lobular growing pattern.
Identifier: DOID:2602
Synonyms: central chondroma; chondromas; enchondroma; enchondromas
Parent terms: is a cell type benign neoplasm; is a Connective Tissue Neoplasms
Child terms with annotated genes: Chondromatosis (5); Osteochondroma (5)
Evidence codes: IEA electronic annotation

Associated genes (1):
- ptpn11 (protein tyrosine phosphatase, non-receptor type 11): implicated via orthology, IEA based on PTPN11 (Hsa)

Further genes annotated to more specific terms (4):
- ext1 (exostosin glycosyltransferase 1)
- ext2 (exostosin glycosyltransferase 2)
- extl3 (exostosin like glycosyltransferase 3)
- pth1r (parathyroid hormone 1 receptor)
